18302714-Figure1b
Homo sapiens, Enrichr library GeneSigDB

Study: PMID:18302714
Set type: gene signatures transcribed from tables of published papers
Resource: https://pubmed.ncbi.nlm.nih.gov/22110038/

Genes (18):
FOLH1B, TEP1, AZIN1, GLUL, THBS3, NRBF2, QKI, GPD2, WWOX, OR1A1, PLA2G6, BICD2, JCHAIN, HSD11B1, SPEN, PDZD8, DHX8, VAPA
